PC(18:3(9Z,12Z,15Z)/18:3(6Z,9Z,12Z))
Homo sapiens, Harmonizome dataset HMDB Metabolites of Enzymes

Link: http://www.hmdb.ca/metabolites/HMDB08205
Set type: metabolite
Association: protein-metabolite associations by manual literature curation
Measurement: association by literature curation

Genes (77):
ABCB4, APOA5, ARFGAP1, ATP10A, ATP10B, ATP10D, ATP11A, ATP11B, ATP11C, ATP8A1, ATP8A2, ATP8B1, ATP8B2, ATP8B3, ATP8B4, ATP9A, BDH1, CEPT1, CHKA, CHPT1, CLC, LCAT, LPCAT1, LPCAT2, LPCAT3,
LRAT, LYPLA1, LYPLA2, MOGAT2, PCTP, PCYT1A, PCYT1B, PEBP1, PEBP4, PEMT, PITPNA, PITPNB, PITPNM1, PITPNM2, PITPNM3, PLA2G10, PLA2G12A, PLA2G12B, PLA2G15, PLA2G1B, PLA2G2A, PLA2G2C, PLA2G2D, PLA2G2E, PLA2G2F,
PLA2G3, PLA2G4A, PLA2G4B, PLA2G4C, PLA2G4D, PLA2G4E, PLA2G4F, PLA2G5, PLA2G6, PLB1, PLCD3, PLD1, PLD2, PLD3, PLD4, PLD6, PLSCR1, PLSCR2, PLSCR3, PLSCR4, PLSCR5, PLTP, PNPLA6, PTDSS1, SCGB1A1,
SGMS1, SGMS2
